# Increased cellular sensitivity to UV light

Organism: Homo sapiens
Source: Human Phenotype Ontology gene annotations

Genes with this phenotype in their diseases (4):
- UVSSA (UV stimulated scaffold protein A): UV-sensitive syndrome 3 (OMIM:614640)
- ERCC8 (ERCC excision repair 8, CSA ubiquitin ligase complex subunit): UV-sensitive syndrome 2 (OMIM:614621); Cockayne syndrome type 1 (OMIM:216400)
- ERCC3 (ERCC excision repair 3, TFIIH core complex helicase subunit): xeroderma pigmentosum group B (OMIM:610651)
- ERCC6 (ERCC excision repair 6, chromatin remodeling factor): Cockayne syndrome type 2 (OMIM:133540); UV-sensitive syndrome 1 (OMIM:600630)

Identifier: HP:0003224
Parent terms: is a Abnormal cellular physiology
